Structure: larval A1-7-innervating VA1 motor neuron
Species: Drosophila melanogaster
Database: Alliance of Genome Resources curated wild-type expression
Description: Motor neuron that innervates the external ventral acute muscle 1 of larval abdominal segments A1 to A7. It exits the ventral nerve cord via the segmental nerve root, fasciculating with the SNc nerve branch. These neurons (at least in A1 to A4) die during metamorphosis (Banerjee et al., 2016).
Identifier: FBbt:00110254
Synonyms: A1-7 MN-VA1; A1-7 MN26-Ib
Parent terms: is a abdominal neuron; is a abdominal segment motor neuron; is a larval A1-7-innervating SN motor neuron; is a larval VA1 motor neuron

Genes expressed here (1):
- exex (extra-extra): (third instar larval stage, in situ reporter) PMID:27168166
